Organism: Macaca mulatta
Source: Gene Ontology annotations
Aspect: biological process
Evidence codes: IBA biological aspect of ancestor; IEA electronic annotation

Genes annotated directly (3):
- A3GALT2 (alpha 1,3-galactosyltransferase 2): involved in, IBA
- A4GALT (alpha 1,4-galactosyltransferase): involved in, IBA
- B4GALT6 (beta-1,4-galactosyltransferase 6): involved in, IBA

Genes annotated directly: involved in, IEA (9):
SPTLC2, SPTSSA, UGT8, FUT9, ST6GALNAC6, TM9SF2, DEGS1, KDSR, SPTLC1

Further genes annotated to more specific terms (17):
- A0A5F8A7H3
- ST3GAL1 (ST3 beta-galactoside alpha-2,3-sialyltransferase 1)
- ST8SIA3 (ST8 alpha-N-acetyl-neuraminide alpha-2,8-sialyltransferase 3)
- B4GALT5 (beta-1,4-galactosyltransferase 5)
- GAL3ST1 (galactose-3-O-sulfotransferase 1)
- ST6GALNAC4 (ST6 N-acetylgalactosaminide alpha-2,6-sialyltransferase 4)
- ST6GALNAC5 (ST6 N-acetylgalactosaminide alpha-2,6-sialyltransferase 5)
- PLEKHA8 (pleckstrin homology domain containing A8)
- FA2H (fatty acid 2-hydroxylase)
- B3GALT4 (beta-1,3-galactosyltransferase 4)
- ST6GALNAC3 (ST6 N-acetylgalactosaminide alpha-2,6-sialyltransferase 3)
- ST3GAL2 (ST3 beta-galactoside alpha-2,3-sialyltransferase 2)
- ST8SIA4 (ST8 alpha-N-acetyl-neuraminide alpha-2,8-sialyltransferase 4)
- B4GALNT1 (beta-1,4-N-acetyl-galactosaminyltransferase 1)
- UGCG (UDP-glucose ceramide glucosyltransferase)
- ST8SIA2 (ST8 alpha-N-acetyl-neuraminide alpha-2,8-sialyltransferase 2)
- ST3GAL3 (ST3 beta-galactoside alpha-2,3-sialyltransferase 3)

GO term: glycosphingolipid biosynthetic process
The chemical reactions and pathways resulting in the formation of a glycosphingolipid, a compound composed of a ceramide backbone covalently linked to at least one carbohydrate moiety.
Identifier: GO:0006688
Synonyms: glycosphingolipid anabolism; glycosphingolipid biosynthesis; glycosphingolipid formation; glycosphingolipid synthesis; glycosylceramide biosynthetic process
Parent terms: is a glycosphingolipid metabolic process; is a glycolipid biosynthetic process; is a sphingolipid biosynthetic process
Child terms with annotated genes: lactosylceramide biosynthetic process (1); ganglioside biosynthetic process (15); globoside biosynthetic process (2); glucosylceramide biosynthetic process (2); galactosylceramide biosynthetic process (3)
